GO term: phosphoric diester hydrolase activity
Species: Macaca mulatta
Database: Gene Ontology annotations
Description: Catalysis of the hydrolysis of a phosphodiester to give a phosphomonoester and a free hydroxyl group.
Identifier: GO:0008081
Parent terms: is a phosphoric ester hydrolase activity
Child terms with annotated genes: cyclic-nucleotide phosphodiesterase activity (30); phosphodiesterase I activity (4); C-type glycerophospholipase activity (25); D-type glycerophospholipase activity (6); sphingomyelin phosphodiesterase activity (7); glycerophosphodiester phosphodiesterase activity (8); tyrosyl-RNA phosphodiesterase activity (1); protein adenylylhydrolase activity (1); glycerophosphocholine phosphodiesterase activity (2); glycerophosphocholine cholinephosphodiesterase activity (1); alkylglycerophosphoethanolamine phosphodiesterase activity (1); glycerophosphoinositol inositolphosphodiesterase activity (1); glycerophosphoinositol glycerophosphodiesterase activity (1); tyrosyl-DNA phosphodiesterase activity (2); phosphodiesterase activity, acting on 3'-phosphoglycolate-terminated DNA strands (1)
Aspect: molecular function
Evidence codes: IBA biological aspect of ancestor; IEA electronic annotation

Genes annotated directly (3):
- GDPD1 (glycerophosphodiester phosphodiesterase domain containing 1): enables, IEA; IBA
- APEX2 (apurinic/apyrimidinic endodeoxyribonuclease 2): enables, IBA
- A0A5F7ZTT7: enables, IBA

Genes annotated directly: enables, IEA (52):
- AGGF1 (angiogenic factor with G-patch and FHA domains 1)
- ARAP1 (ArfGAP with RhoGAP domain, ankyrin repeat and PH domain 1)
- ENPP6 (ectonucleotide pyrophosphatase/phosphodiesterase 6)
- ENPP7 (ectonucleotide pyrophosphatase/phosphodiesterase 7)
- GDE1 (glycerophosphodiester phosphodiesterase 1)
- GDPD2 (glycerophosphodiester phosphodiesterase domain containing 2)
- GDPD4 (glycerophosphodiester phosphodiesterase domain containing 4)
- GDPD5 (glycerophosphodiester phosphodiesterase domain containing 5)
- GPCPD1 (glycerophosphocholine phosphodiesterase 1)
- MPPE1 (metallophosphoesterase 1)
- PDE10A (phosphodiesterase 10A)
- PDE11A (phosphodiesterase 11A)
- PDE1A (phosphodiesterase 1A)
- PDE1B (phosphodiesterase 1B)
- PDE1C (phosphodiesterase 1C)
- PDE2A (phosphodiesterase 2A)
- PDE2A3
- PDE3A (phosphodiesterase 3A)
- PDE3B (phosphodiesterase 3B)
- PDE4A (phosphodiesterase 4A)
- PDE4B (phosphodiesterase 4B)
- PDE4C (phosphodiesterase 4C)
- PDE4D (phosphodiesterase 4D)
- PDE5A (phosphodiesterase 5A)
- PDE6A (phosphodiesterase 6A)
- PDE6B (phosphodiesterase 6B)
- PDE6C (phosphodiesterase 6C)
- PDE7A (phosphodiesterase 7A)
- PDE7B (phosphodiesterase 7B)
- PDE8A (phosphodiesterase 8A)
- PDE8B (phosphodiesterase 8B)
- PDE9A (phosphodiesterase 9A)
- PLCB1 (phospholipase C beta 1)
- PLCB2 (phospholipase C beta 2)
- PLCB3 (phospholipase C beta 3)
- PLCB4 (phospholipase C beta 4)
- PLCD1 (phospholipase C delta 1)
- PLCD3 (phospholipase C delta 3)
- PLCD4 (phospholipase C delta 4)
- PLCE1 (phospholipase C epsilon 1)
- PLCG1 (phospholipase C gamma 1)
- PLCG2 (phospholipase C gamma 2)
- PLCH1 (phospholipase C eta 1)
- PLCH2 (phospholipase C eta 2)
- PLCL1 (phospholipase C like 1 (inactive))
- PLCL2 (phospholipase C like 2)
- PLCXD2 (phosphatidylinositol specific phospholipase C X domain containing 2)
- PLCXD3 (phosphatidylinositol specific phospholipase C X domain containing 3)
- PLCZ1 (phospholipase C zeta 1)
- SMPD2 (sphingomyelin phosphodiesterase 2)
- SMPD3 (sphingomyelin phosphodiesterase 3)
- TDP1 (tyrosyl-DNA phosphodiesterase 1)

Genes annotated directly: enables, IBA; IEA (4):
APEX1 GDPD3 LOC722886 SMPDL3A

Further genes annotated to more specific terms (27):
- ENPP1 (ectonucleotide pyrophosphatase/phosphodiesterase 1)
- CHRM3 (cholinergic receptor muscarinic 3)
- PHOSPHO1 (phosphoethanolamine/phosphocholine phosphatase 1)
- TDP2 (tyrosyl-DNA phosphodiesterase 2)
- SGMS1 (sphingomyelin synthase 1)
- CCL5 (C-C motif chemokine ligand 5)
- FICD (FIC domain protein adenylyltransferase)
- CHRM5 (cholinergic receptor muscarinic 5)
- PDE6G (phosphodiesterase 6G)
- CNP (2',3'-cyclic nucleotide 3' phosphodiesterase)
- MPPED2 (metallophosphoesterase domain containing 2)
- ENPP2 (ectonucleotide pyrophosphatase/phosphodiesterase 2)
- CCR1 (C-C motif chemokine receptor 1)
- PDE6H (phosphodiesterase 6H)
- FAN1 (FANCD2 and FANCI associated nuclease 1)
- NAPEPLD (N-acyl phosphatidylethanolamine phospholipase D)
- SMPD5 (sphingomyelin phosphodiesterase 5)
- SGMS2 (sphingomyelin synthase 2)
- GPLD1 (glycosylphosphatidylinositol specific phospholipase D1)
- PLD6 (phospholipase D family member 6)
- SMPD1 (sphingomyelin phosphodiesterase 1)
- SMPD4 (sphingomyelin phosphodiesterase 4)
- MPPED1 (metallophosphoesterase domain containing 1)
- PLD2 (phospholipase D2)
- ENPP3 (ectonucleotide pyrophosphatase/phosphodiesterase 3)
- ADPRM (ADP-ribose/CDP-alcohol diphosphatase, manganese dependent)
- PLD1 (phospholipase D1)
